Organism: Homo sapiens
Source: ChEA3, ARCHS4 co-expression library
Content: the 300 genes whose expression follows the factor's most closely across public RNA-seq samples

Co-expressed genes (300):
ZAP70, ETS1, LEF1, ARHGEF1, IKZF1, TMC8, AKNA, ARHGAP45, CD3E, CD7, CARMIL2, RASGRP2, SUN2, RASAL3, EVL, CD247, CYTH1, KLF2, WIPF1, IL7R, ARHGAP30, LIMD2, NLRC3, ACAP1, TBC1D10C,
PIK3CD, CORO1A, FCMR, FGD3, TMC6, ITGAL, CCDC88C, MLLT6, SEMA4D, FMNL1, CD28, PSD4, GIMAP1-GIMAP5, IL16, GIMAP6, ARHGAP4, GVINP1, GPSM3, FAM78A, STK10, BTN3A1, EEIG1, CD6, CARD11, FYB1,
GRK2, SPOCK2, RASA3, PTPRC, DEF6, RBL2, JADE2, RASSF5, P2RY8, RAB43, KLF13, DENND1C, LCP2, NLRC5, CSK, NOP53, ITK, RAC2, TRAF3IP3, GIMAP1, CCDC88B, GRK6, PGGHG, LAT, BCL11B,
WAS, RNF44, HLA-A, PBXIP1, STAT5B, PCED1B, HLA-B, HCLS1, S1PR4, NLRP1, ATP2A3, TMEM63A, CD5, SEPTIN1, GIMAP8, PACS1, HLA-E, CD37, DOCK8, LRCH4, SASH3, TXNIP, DOCK2, RNF166, ICAM3,
RASGRP1, CHMP7, GMIP, RIPOR2, STAT6, TRBC2, LDLRAP1, SELL, PIK3IP1, ABCA7, SLFN5, LSP1, MOB3A, ADGRE5, DENND2D, CD1E, TLE5, ITPKB, SMAP2, MYO1G, RGS14, LBH, SIPA1, SF1, BTN3A3,
RIN3, ARRB2, ATM, DGKA, GIMAP4, LCP1, TRANK1, SEPTIN9, SAP25, CCND3, PTPRCAP, SIGIRR, ADCY7, PTPN6, GRAP, USP20, SH3BP1, TRABD2A, FYN, EML3, PARVG, LENG8, NUP210, ARHGEF18, TRBC1,
SETD1B, SEPTIN6, PLCB2, KDM2A, TRAC, R3HDM4, GIMAP5, KRT73, EVI2B, PDE7A, DPEP2, TRBV6-6, CYTH4, PASK, JAML, XPO6, NBEAL2, SLC7A6, RCSD1, ABHD17A, PPP6R1, RCAN3, PSTPIP1, ATP8B2, PRKD2,
TNFRSF25, STK4, CAMK4, ABTB1, IL2RB, PITPNM2, APBB1IP, ITGA4, TGFB1, KRT72, CYTIP, ARHGAP27, SELPLG, UNC13D, TNFRSF14, TPT1, FNBP1, SSH2, MYO1F, CDC42SE1, UBASH3A, CYFIP2, IL2RG, PLCG1, SPATA13,
JAK3, IL10RA, ERAP2, CD53, ITGB2, SPN, LFNG, FLI1, ARHGAP25, CYLD, DOCK10, TYK2, ZNF276, PPP1R18, TAGAP, HLA-C, MAP3K3, CHD3, CCDC69, HAPLN3, IL4R, CD1B, MBNL1, TESPA1, MGAT4A,
FAM53B, ZDHHC18, CRTC2, MAP4K1, GPR174, CD48, CXCR4, TAP1, INPP4A, HDAC7, LIME1, CD4, INPP5D, SLC12A9, YPEL3, CSNK1G2, PTK2B, ARRDC2, LCK, PDE3B, APOL3, RBM38, RASSF3, GNAI2, PRKCH,
GZMM, TAP2, KIF21B, PIM2, MSL3, MSN, LAPTM5, EFHD2, MFNG, CDKN1B, FLT3LG, ZNF831, IRF1, NOTCH1, CDC25B, FBRS, ATG16L2, DENND4B, RHOH, IL17RA, IL27RA, KCNAB2, WDR82, CORO7, SBNO2,
SHKBP1, KMT2D, CD96, FCHO1, DGKZ, TECPR1, UBALD2, SYTL1, TRBV20-1, SRRM2, PBX2, ADAM8, NFAM1, EMB, TXK, CNN2, CFP, SCML4, SMCR8, IL6R, PAG1, JMJD7-PLA2G4B, CASP8, FGR, CCR12P

Transcription factor: TCF7 (transcription factor 7)
